# [heparan sulfate]-glucosamine 3-sulfotransferase activity

Organism: Gallus gallus
Source: Gene Ontology annotations
Aspect: molecular function
Evidence codes: IBA biological aspect of ancestor; IEA electronic annotation

Catalysis of the reaction: alpha-D-glucosaminyl-[heparan sulfate](n) + 3'-phosphoadenylyl sulfate = 3-sulfo-alpha-D-glucosaminyl-[heparan sulfate](n) + adenosine 3',5'-bisphosphate + H+.

Genes annotated directly (4):
- HS3ST1 (heparan sulfate-glucosamine 3-sulfotransferase 1): enables, IEA; IBA
- HS3ST1L (heparan sulfate glucosamine 3-O-sulfotransferase 1-like 1): enables, IEA
- HS3ST3B1L (heparan sulfate glucosamine 3-O-sulfotransferase 3B1-like): enables, IBA
- HS3ST5 (heparan sulfate-glucosamine 3-sulfotransferase 5): enables, IEA; IBA

Genes annotated directly: enables, IBA; IEA (4):
- A0A8V0Z1U8
- HS3ST3A1 (heparan sulfate-glucosamine 3-sulfotransferase 3B1)
- HS3ST4 (heparan sulfate-glucosamine 3-sulfotransferase 4)
- HS3ST6 (heparan sulfate-glucosamine 3-sulfotransferase 6)

Identifier: GO:0008467
Parent terms: is a heparan sulfate sulfotransferase activity
